# Epidermolysis bullosa

Organism: Homo sapiens
Source: Enrichr library Jensen DISEASES
Set type: genes associated with a disease
Resource: http://diseases.jensenlab.org/

Genes (14):
- KRT14 (keratin 14)
- KRT5 (keratin 5)
- COL17A1 (collagen type XVII alpha 1 chain)
- DSP (desmoplakin)
- EXPH5 (exophilin 5)
- LAMB3 (laminin subunit beta 3)
- ITGA3 (integrin subunit alpha 3)
- CD151 (CD151 molecule (Raph blood group))
- DST (dystonin)
- ITGB4 (integrin subunit beta 4)
- PLEC (plectin)
- LAMC2 (laminin subunit gamma 2)
- ITGA6 (integrin subunit alpha 6)
- COL7A1 (collagen type VII alpha 1 chain)
